Organism: Homo sapiens
Source: miEAA, miRTarBase mature

microRNAs (42):
hsa-miR-1229-3p hsa-miR-1258 hsa-miR-1265 hsa-miR-1277-5p hsa-miR-140-3p hsa-miR-15b-5p hsa-miR-16-2-3p hsa-miR-190a-3p hsa-miR-195-3p hsa-miR-2053 hsa-miR-208a-3p hsa-miR-208b-3p hsa-miR-215-3p hsa-miR-2392 hsa-miR-24-3p hsa-miR-29a-5p hsa-miR-3151-3p hsa-miR-3163 hsa-miR-3192-3p hsa-miR-3617-5p hsa-miR-3908 hsa-miR-3920 hsa-miR-3942-5p hsa-miR-410-3p hsa-miR-4703-5p
hsa-miR-4766-3p hsa-miR-499a-5p hsa-miR-5011-5p hsa-miR-548as-3p hsa-miR-548n hsa-miR-5580-3p hsa-miR-562 hsa-miR-590-3p hsa-miR-615-3p hsa-miR-641 hsa-miR-651-5p hsa-miR-6511a-3p hsa-miR-6511b-3p hsa-miR-656-3p hsa-miR-6784-3p hsa-miR-6862-3p hsa-miR-8485

microRNA set: NRIP1
